Organism: Homo sapiens
Source: Harmonizome dataset GO Biological Process Annotations 2015
Set type: biological process

Genes (97):
ADAR, ADD2, AHSP, ANGPT1, ASH2L, BRCA2, CBFB, CD164, CD34, CDK13, CIAPIN1, CNN2, CRIP2, CSF1, CSF1R, CUL4A, DDIAS, DLL1, EBP, ERCC1, FLCN, FLT3, FLT3LG, GATA1, GATA2,
GATA3, GFI1B, GLRX5, HIF1A, HIPK1, HOXA9, HOXB3, HOXB4, IFI16, IL10, IL3, JAG1, KAT6A, KDR, KIRREL3, KIT, KITLG, KLF1, KLF4, KMT2A, L3MBTL1, LCK, LMO2, LYL1, MED1,
MEIS1, MELK, MEN1, MFAP5, MKNK2, MYO1E, NKX2-5, NOTCH2, NOTCH4, PBX1, PDGFB, PGM3, PICALM, POFUT3, ROGDI, RPA1, RTKN2, RUNX1, RUNX2, RUNX3, SGPL1, SH2B3, SOD2, SP1, SP3,
SPTA1, SPTB, STK3, STK4, TACC3, TAFAZZIN, TAL1, TEK, TGFB2, TGFBR2, TGFBR3, THOC5, TIPARP, TNRC6C, TPO, TWSG1, WNT3A, ZBTB16, ZBTB32, ZFP36L2, ZFPM1, ZNF160

Set: hemopoiesis
The process whose specific outcome is the progression of the myeloid and lymphoid derived organ/tissue systems of the blood and other parts of the body over time, from formation to the mature structure. The site of hemopoiesis is variable during development, but occurs primarily in bone marrow or kidney in many adult vertebrates. (Gene Ontology, GO_0030097)
Link: http://amigo.geneontology.org/amigo/term/GO:0030097
